Organism: Macaca mulatta
Source: Gene Ontology annotations
Aspect: molecular function
Evidence codes: IBA biological aspect of ancestor; IEA electronic annotation

Genes annotated directly (3):
- ACSM1 (acyl-CoA synthetase medium chain family member 1): enables, IBA; IEA
- ACSM4 (acyl-CoA synthetase medium chain family member 4): enables, IBA
- LOC696244 (acyl-coenzyme A synthetase ACSM2B, mitochondrial): enables, IBA

GO term: decanoate-CoA ligase activity
Catalysis of the reaction: ATP + decanoate + CoA = AMP + diphosphate + decanoyl-CoA.
Identifier: GO:0102391
Parent terms: is a medium-chain fatty acid-CoA ligase activity
